microRNA set: negative regulation of growth (GO:0045926)
Species: Mus musculus
Database: miEAA, GO Annotations indirect mature

microRNAs (47):
mmu-miR-101a-3p, mmu-miR-101b-3p, mmu-miR-106a-5p, mmu-miR-107-3p, mmu-miR-10a-5p, mmu-miR-10b-5p, mmu-miR-1199-5p, mmu-miR-1264-3p, mmu-miR-128-3p, mmu-miR-129-5p, mmu-miR-136-5p, mmu-miR-143-3p, mmu-miR-144-3p, mmu-miR-149-5p, mmu-miR-150-5p, mmu-miR-17-3p, mmu-miR-1953, mmu-miR-199a-5p, mmu-miR-20b-5p, mmu-miR-210-3p, mmu-miR-23a-3p, mmu-miR-24-3p, mmu-miR-27a-3p, mmu-miR-298-5p, mmu-miR-29b-3p,
mmu-miR-3059-5p, mmu-miR-3079-5p, mmu-miR-3082-5p, mmu-miR-31-5p, mmu-miR-329-3p, mmu-miR-339-5p, mmu-miR-342-3p, mmu-miR-3473c, mmu-miR-34b-5p, mmu-miR-362-3p, mmu-miR-377-3p, mmu-miR-466f-3p, mmu-miR-466i-3p, mmu-miR-466m-3p, mmu-miR-466o-3p, mmu-miR-5101, mmu-miR-5127, mmu-miR-539-5p, mmu-miR-541-5p, mmu-miR-665-3p, mmu-miR-706, mmu-miR-709
